GO term: protease binding
Species: Caenorhabditis elegans
Database: Gene Ontology annotations
Description: Binding to a protease or a peptidase.
Identifier: GO:0002020
Parent terms: is a enzyme binding
Child terms with annotated genes: caspase binding (3); ubiquitin-specific protease binding (2)
Aspect: molecular function
Evidence codes: IPI physical interaction

Genes annotated directly (6):
- fsn-1 (F-box/SPRY domain-containing protein 1): enables, IPI with egl-3 PMID:23665919
- dct-1 (NIP3 homolog): enables, IPI with ced-3 PMID:11114722; IPI with ced-3 PMID:9824163
- ify-1 (Securin-like protein): enables, IPI with sep-1 PMID:23578927; IPI with sep-1 PMID:27249343; IPI with sep-1 PMID:28263324
- dma-1 (LRRCT domain-containing protein): enables, IPI with kpc-1 PMID:26974341
- tsp-12 (Tetraspanin-12): enables, IPI with sup-17 PMID:28068334
- tsp-14 (Tetraspanin-14): enables, IPI with sup-17 PMID:28068334

Further genes annotated to more specific terms (5):
npp-14 ced-4 csp-2 daf-16 rpn-13
